# Nevirapine Metabolism Pathway

Organism: Rattus norvegicus
Source: PathWhiz, Enrichment Map gene sets
Note: members projected from human orthologs

Genes (7):
Abcc10 Cyp2c11 Cyp2b2 Cyp2d4 Aldh1a1 Ugt1a9 Cyp3a73

Identifier: PW000618
